GO term: mesenchymal cell fate commitment
Species: Homo sapiens
Database: Gene Ontology annotations
Description: The process in which a cell becomes committed to become a mesenchymal cell.
Identifier: GO:0014030
Parent terms: is a cell fate commitment; part of mesenchymal cell differentiation
Aspect: biological process
Evidence codes: IEA electronic annotation

Genes annotated directly (1):
- CHRD (chordin): involved in, IEA
